alpha9-beta1 integrin-vascular cell adhesion molecule-1 complex
Macaca mulatta, Gene Ontology annotations

A protein complex that consists of an alpha9-beta1 integrin complex bound to vascular cell adhesion molecule-1.

Identifier: GO:0071065
Parent terms: is a plasma membrane protein complex
Aspect: cellular component
Evidence codes: IBA biological aspect of ancestor; IEA electronic annotation

Genes annotated directly (1):
- VCAM1 (vascular cell adhesion molecule 1): part of, IBA; IEA
